Organism: Homo sapiens
Source: Harmonizome dataset GO Biological Process Annotations 2023
Set type: biological process
Association: gene-biological process associations from curated gene annotations
Measurement: association by literature curation

Genes (20):
- CYP4F12 (cytochrome P450 family 4 subfamily F member 12)
- AQP1 (aquaporin 1 (Colton blood group))
- AQP4 (aquaporin 4)
- MYO5B (myosin VB)
- SCNN1B (sodium channel epithelial 1 subunit beta)
- CYP4A11 (cytochrome P450 family 4 subfamily A member 11)
- PRKACB (protein kinase cAMP-activated catalytic subunit beta)
- TRPV4 (transient receptor potential cation channel subfamily V member 4)
- CFTR (CF transmembrane conductance regulator)
- WFS1 (wolframin ER transmembrane glycoprotein)
- PRKACG (protein kinase cAMP-activated catalytic subunit gamma)
- BPIFA1 (BPI fold containing family A member 1)
- AQP3 (aquaporin 3 (Gill blood group))
- CYP11B2 (cytochrome P450 family 11 subfamily B member 2)
- SCNN1A (sodium channel epithelial 1 subunit alpha)
- ADCY6 (adenylate cyclase 6)
- AQP2 (aquaporin 2)
- CYP4F2 (cytochrome P450 family 4 subfamily F member 2)
- PRKACA (protein kinase cAMP-activated catalytic subunit alpha)
- SCNN1G (sodium channel epithelial 1 subunit gamma)

Gene set: multicellular organismal-level water homeostasis
Any process involved in the maintenance of an internal steady state of water within a tissue, organ, or a multicellular organism. (Gene Ontology, GO_0050891)
Link: http://amigo.geneontology.org/amigo/term/GO_0050891
